Organism: Homo sapiens
Source: Enrichr library Rummagene signatures
Set type: gene sets mined from supplementary tables of open-access papers
Resource: https://rummagene.com/

Labelled up (48):
MDH1 PDHA1 PSAP P4HA2 TST CLU HP ETFA P4HB FABP5P3 HK2 HADH HIBADH PGAM1 ALDOC ERO1A GLUD1 FABP5 IDH3B GM2A ALDOA MDH2 ALDH6A1 F5 PIGQ
DLAT C3 IDH3A MPST DECR1 HPR ECHDC1 LDHA PGAM4 TALDO1 ACADVL FLNB P4HA1 ACADM BCKDHB GOT2 SOD2 H6PD ACO2 BCAT2 GLUD2 GAPDH AGT

Gene set: PMC6856061-41598 2019 53196 MOESM1 ESM.docx-0-Up-regulated Proteins 48
Study: PMC6856061
